Set: CRNN
Species: Homo sapiens
Database: Enrichr library BioPlex 2017
Set type: proteins that physically interact with the named protein or belong to its complex
Resource: http://bioplex.hms.harvard.edu/

Genes (17):
- C1orf162 (chromosome 1 open reading frame 162)
- FRMD1 (FERM domain containing 1)
- FTH1 (ferritin heavy chain 1)
- GPN3 (GPN-loop GTPase 3)
- KIR2DS2 (killer cell immunoglobulin like receptor, two Ig domains and short cytoplasmic tail 2)
- NPB (neuropeptide B)
- NRM (nurim)
- NSL1 (NSL1 component of MIS12 kinetochore complex)
- NUP54 (nucleoporin 54)
- RCAN2 (regulator of calcineurin 2)
- SFTA2 (surfactant associated 2)
- SLMAP (sarcolemma associated protein)
- SSX2IP (SSX family member 2 interacting protein)
- TNFRSF19 (TNF receptor superfamily member 19)
- UCP2 (uncoupling protein 2)
- UTP11 (UTP11 small subunit processome component)
- WDR59 (WD repeat domain 59)
